Organism: Homo sapiens
Source: miEAA, miRPathDB Reactome mature

microRNAs (3):
- hsa-miR-8059
- hsa-miR-4471
- hsa-miR-4640-3p

microRNA set: Interaction between L1 and Ankyrins
